# Erg (ETS transcription factor)

Organism: Mus musculus
Source: ChIP-Atlas target genes
Method: ChIP-seq peaks within 1 kb of the transcription start site, averaged over public experiments; at most 1,000 genes are listed

Genes ranked by mean peak score (1000):
Tut7, Hjurp, A730008H23Rik, BC003965, Pomp, Ublcp1, Sirt6, Ankrd24, Cops7a, Psmd12, Ap4e1, Mettl25, Ccdc59, Dynlt2a2, Dynlt2a3, Ptcd2, Mrps27, Scrib, Tcte3, Kdm5a, Ermardl1, Rraga, Ermardl2, Ermard, Nol10,
Rbsn, Cltc, Zfp335, Tmem203, Ndor1, Exoc3, Cenps, Ube2j2, Mrpl52, Rac1, Ddx19b, Txnl4b, Dhx38, Nbn, Ddx46, Asb6, Arpc2, Sra1, Zfp668, Zfp646, Pgs1, Tbck, Aimp1, Wasl, Snrpc,
Noc3l, Ppid, Cfap54, Mrpl44, Wdr27, 1600012H06Rik, Epn1, Snrpd1, Myl12a, Arih2, Pigm, Sde2, Ppip5k2, Gin1, Mcl1, Ift88, Nup214, Napg, Per2, Morc3, Nr1h2, Sfswap, Fbxo22, Caap1, Spring1,
Rnft2, Tex10, Nme1, Scamp4, Adat3, Mrpl58, Chmp5, Bag1, Smg7, Vps11, Ndufv1, Lrrc8a, Snx11, Fkbp1a, Rad1, Brix1, Nip7, Cog8, Psma6, Aurkaip1, Prdm15, Stk16, Glb1l, Aaas, Srp19,
Atg16l1, Mettl6, Eaf1, Polg, Ddx18, Snrpe, Prkab1, Mapk1ip1l, Tbpl1, Polr2m, Ppih, Ssbp1, Tfpt, Prpf31, Ppp1r11, Fbxw2, Exoc2, Sowahc, Septin10, Nsun5, Eif2s1, Atp6v1d, Arhgef7, Mrpl39, Pramel12,
Gpatch2l, Rpl37, Mff, Hps5, Gtf2h1, Eif3g, Ppan, Pak1ip1, Nvl, Dnttip1, Setdb1, Nopchap1, Odad1, Snrpb, Mtmr2, Pih1d2, Nkapd1, Spi1, Sco1, Adprm, Ippk, Mrps35, Thumpd3, Exoc7, Prkag1,
Sf3b2, Ccdc9, Rer1, Morn1, Wdr5, Tomt, Lamtor1, Tmbim4, Vamp3, Klhl20, Ap1m1, Tssk6, Ndufa13, Cmtm6, C330018D20Rik, Atp13a1, Tdp1, Efcab11, Med17, Trp53rkb, Rfesd, Adrm1, Trnau1ap, Rpia, Vta1,
Caprin2, Dnai4, Mier1, Tsnax, Klhl18, Kif9, Hspe1, Hspd1, Isy1, Urm1, Mrpl12, Rchy1, Zc3h18, Srsf5, Itpa, Mogs, Thg1l, Xkr7, Snrpb2, Crk, Secisbp2, Rpl27, Zfp518a, Atxn2, Nfx1,
Lrrc47, Spty2d1, Nudcd3, Dohh, Sptlc1, Snrnp27, Natd1, Ddx5, Cep95, Utp15, Ankra2, Hif1an, Faf2, Slc35a1, Cfap20, Gle1, Riok1, Cage1, Exoc5, Ap5m1, Zcchc9, Abhd18, Pofut2, Cct8, Rab5if,
Rnase4, Ang, Mterf1b, Dync2i2, Gabpb1, Ube2f, Acbd5, Ifnar1, Ndufb5, Mrpl47, Krr1, Tomm22, Cdk11b, Pgap3, Gtpbp4, Tnpo3, Trim41, Lonp2, Gar1, Stk11ip, Rmnd1, Dcph1, Cdk7, Zscan25, Cap1,
Ints12, Gstcd, Cdk10, Snx1, Mterf1a, Rsl1d1, Amz2, Nr3c1, Cep63, Anapc13, Slc15a4, Mettl23, Arcn1, Las1l, Dbnl, Ndufaf1, Mon1b, Hmgxb3, Atf4, Xndc1, Rnf121, Coq3, Sart3, Iscu, Rars1,
Ngrn, D030056L22Rik, Rabgef1, Rrn3, Bdp1, Ncbp2, Ncbp2as2, Mdn1, Ndufs3, Kbtbd4, Cherp, 0610030E20Rik, 2810021J22Rik, Palb2, Dctn5, Idh3b, Pik3r2, Lyrm2, Rps6, Rps13, Spg11, Dnajc10, Rps14, Zfp426, Arpc5l,
Fubp3, Dnajc24, Pogz, Aggf1, Gtf2h3, Eif2b1, Pex2, Zscan21, Msantd2, Farsa, Calm3, Klhdc2, Trmt112, Prdx5, Ddx20, Rbm45, Sec61a1, Rps27rt, Rab13, Hemk2, Timmdc1, Rpl34-ps1, Rpl34, Btaf1, Orc5,
Rapgef6, Tatdn3, Nsl1, Sys1, Zfp143, Zbtb45, Tmem39a, Zfp316, Ndufa9, Oxnad1, Dph3, Dhrs11, Utp3, Ccar2, Gpr107, Cstf2t, Tmem126a, Alkbh3, Gnai3, Prepl, Camkmt, Slc25a53, Ankrd17, Lsm2, Trip4,
Wdr37, Rexo5, Git2, Eri2, Psmf1, Slc35e2, Taf12, Ppp2cb, C87436, Tnfrsf12a, Fbxw8, Tsr3, Gnptg, Tmem230, Usf1, Bcl7b, Exosc3, Senp1, Pfkm, Slx9, Kif3b, Chordc1, Grpel2, Snx29, Mef2a,
Cenpu, Ssr2, Rpl29, Armc9, Dnajc1, Bbs4, Tbp, Lig4, Ccdc97, Rtel1, Fam32a, Ybey, Mcm3ap, Rnf185, Ctdp1, Zfp560, Rbks, Babam2, Dhx36, Ncdn, AU040320, Nfat5, Llph, Kat5, Lrwd1,
Alkbh4, Pfdn2, Nit1, Mocs3, Dpm1, Nfkbil1, Atp6v1g2, Zkscan8, Fam110a, Zfp865, Atxn2l, Dnajb1, Sdad1, Uba2, Uba6, Atg101, Spata33, Chmp1a, Usp8, Zfp687, Ddx39b, Exosc4, Cnot10, Exosc10, Zfp623,
Tbrg4, Isca1, Taf9, Rad17, Ak6, Tsg101, Bms1, Ppp4c, Srd5a3, Pcid2, Cul4a, Ing4, Snu13, 9930012K11Rik, Tpgs1, Adprs, Endov, Sh3gl1, Shprh, Otud7b, Hspa4, Acin1, 1700123O20Rik, Surf6, Med7,
Psme4, Trmt6, Mcm8, Vps37b, Pigbos1, Pigb, Tcf3, Mcm7, Ap4m1, Ncaph2, Lmf2, Gm5617, Slc25a38, Appl2, Arpc3, Mtpn, Trp53rka, Bag6, Usp36, Thoc5, Ltn1, Agl, Snrnp200, 1810024B03Rik, Katna1,
Sympk, Foxa3, Nsrp1, Asb1, Phb2, Emg1, Polr3b, Tomm6, Mrps23, Rpl32, Exd2, Rab11a, Tmem258, Fen1, Klhdc4, Tmem260, Vps4b, Lnpep, Cep41, Nop53, Washc4, Naa35, Stk4, Mrpl10, Lrrc46,
P2rx1, Uckl1, C030006K11Rik, Wdfy2, Eogt, Ddx47, Ankrd42, Fancd2, Emc3, Nudt5, Cdc123, Ep400, Champ1, Tprkb, Nat8f1, Yrdc, 1110065P20Rik, Rpl6, Mak16, Zfp113, Cenpw, Dguok, Wdr4, Cog7, Saal1,
Ubr4, Pold3, Rnaseh2b, Rps17, Mrps34, Eme2, Ttc17, Mtmr14, Zfp384, Ska3, Mrpl57, Med20, Gm20517, Bysl, Rps7, Lsm5, Gale, Mtif2, Ercc3, Fchsd2, Pars2, Pmpca, Kin, Entr1, Eif4e2,
Atp5f1c, Timm23, Parg, Slc25a32, Dcaf13, Dnajb6, Khdc4, Sypl1, Dvl3, Hhex, Top3b, Rps3a1, Shq1, Malsu1, Pggt1b, Zranb2, Med18, Pdcd2, Sptlc2, Ndfip2, Ankrd13c, Ddx27, Srpra, Foxred1, Wdr73,
Zbtb9, Ift46, Cox7a2, Actl6a, Mlycd, Zc3h15, Ddx24, Sft2d1, Nfe2, Tfip11, Cdadc1, Srsf4, Mrps18a, Sdhc, Mpz, Ubl7, Zbtb11, Edc4, Mcm3, Unc50, Coa5, Zfc3h1, Thap2, Tmem208, Fbxl9,
Supt4a, Zfp266, Spata17, Gpatch2, Uspl1, Smim8, Zfp54, Med6, Zc3h10, Med10, Trmt10c, Fra10ac1, Mtx2, Ppp1r16a, Tecpr2, Cinp, Rmdn1, Aco1, Extl3, Pdss1, Nfe2l2, Mrpl20, Psen1, Cops8, Tmem33,
Leng8, Cacybp, Tmem68, Tgs1, Rlim, Nek4, Luc7l, Nedd9, Calu, Uqcrfs1, Cct5, Atpsckmt, Tmem185b, Sec24a, Tbc1d22a, Wdr1, Ndufs2, Erlin2, Btf3, Shoc2, Bbip1, Ythdf3, Tmem9b, Wdr3, Dtymk,
Acap1, BC031181, Nup155, Ube3c, Gabpa, Atp5pf, Ppig, Pik3ca, Ssrp1, Rpl26, Tmem161b, Zfp622, Wipi2, Txnip, Tfam, Zfp639, Dpy19l3, Tmem234, Eif3i, Sec24c, Tbrg1, Usp16, Rfx3, Puf60, Noazfp,
Rsph3a, B3gat3, Gabpb2, Zfp568, Zfp408, Cwc25, Elf2, Itprid2, Ercc6l2, Ciao2b, Clptm1l, Rfc4, Daxx, Jrk, Tk2, Csnk2a1, Ppp4r3b, Tm2d1, Rapgef3, Bloc1s2, Thap7, Polg2, Wdr70, Rrp15, Sumo1,
Prpf19, Selenos, Vcf1, Mtnap1, Psme3, Ergic2, 4930453N24Rik, Tmed2, Txnl1, Vmp1, Ubxn1, Ptrh2, Xpnpep3, St13, Mga, Rbm34, Pigg, Wdr74, Ovca2, Rpf2, Csrp1, Senp7, Kyat1, Edc3, Ppib,
Zfp512, Ccdc134, Topbp1, Fbxo28, Prrg2, Nosip, Dlst, Ptgr2, Rhot2, Ccnl1, Mrpl21, Ighmbp2, Dcun1d5, Srek1, Pdcd7, Nsun6, Emc7, Nup54, Arl5b, Exoc1, Htra2, Xrn2, Psmc2, Rars2, Orc3,
Mon2, Kti12, Ap1g1, Serpini1, Pdcd10, Ccm2, Zscan12, Anapc11, Alyref, Tmem128, Zpr1, Zfp64, Amn1, Dcp1a, Ubac2, Sub1, Ccnt1, Ppp1r9b, Rab24, Prelid1, Nsa2, Gfm2, Ubr1, Lsg1, Frg1,
Ccdc174, Trim39, Tssc4, Zkscan3, Cox16, Uqcrh, Lrrc41, Dnlz, Ccdc71, Prorsd1, Noc2l, Chchd5, Mrps18c, Helq, Snx16, Adipor1, Dpp8, R3hdm2, Zwilch, Rpl4, Garre1, Lypla2, H4c9, Rpsa, Rps19,
Actr3, Lrriq3, Fpgt, Srfbp1, Pot1a, Tmem138, Cyb561a3, Lamtor3, Med4, Rpf1, Mul1, Prpf40a, Arl6ip6, Incenp, Ipo8, N4bp3, Cyb5r3, Kat8, Lsm1, Bag4, 2310011J03Rik, Pafah1b2, Alg10, Zpbp, Cox19,
Tatdn1, Ndufb9, Psmb4, Gtf2ird2, Gosr2, Smim7, Sphk2, Rpl18, Pex3, Adat2, Fam91a1, Ube2n, Zfp60, Wrap53, Trp53, Dhps, Syvn1, Nyx, Cstf2, Cdc37l1, Zswim8, Tpp2, Eif4a3, Cd276, Sf3b6,
Insig2, Washc1, P4hb, Wdr45b, Zfp62, Tusc3, Psmg1, Atp7a, Mtg2, Mfsd8, Mettl3, Paip2, Zfpl1, Cdca5, Ptpn23, Tomm20, Myl12b, Smndc1, Minpp1, Pex12, Saysd1, Ap1b1, Ccdc86, Tjp2, Nras,
Srsf7, Mrps21, Mtmr4, Nkap, Golga1, Itgb1, Taf3, E2f4, Bacc1, Ubox5, Fastkd5, Gnpat, Fsaf1, Rab12, Ap5z1, Ddx21, Hnrnpf, Sass6, Nup35, 2410002F23Rik, Eif4ebp2, Mief1, Dnajc2, Prpf3, Yipf2,
Timm29, Nufip1, Gpalpp1, Dffb, Synj2bp, S2bpcox16, Taf7, Znhit6, Yipf4, Selenok, Bank1, Ncstn, Copa, Tgfbrap1, AI597479, Prkacb, Pacsin2, Fbxw7, Asxl2, Rab6a, Vps26c, Ercc1, Ubxn8, Fdxacb1, Cdc45,
Cfap68, Szt2, Med8, Wdr26, Sf3a3, Harbi1, Atg13, Dele1, Cep104, Ndufb3, Hycc2, Nol12, Rpl15, Nkiras1, Eif3d, Det1, Myl6b, Itfg2, Spg7, Xrcc4, Tmem167, Slc39a13, Ppat, Paics, Oasl1,
Tbc1d5, Spink10, Fbxo38, Chuk, Pfn1, Elob, Xpo6, Nuf2, Mob4, Arih1, Tmem198, Chpf, Abcc10, Tpm3, Gne, Acad9, Hcfc1, Mmut, Cenpq, Cdc50a, Ccnl2, Ski, Echdc3, Zfp407, Cradd,
Sppl2a, Ergic3, 6430550D23Rik, Ulk4, Sec31a, Snip1, Dnali1, Ap2b1, Actb, Tfrc, Psmd6, Ago3, Pde12, Golga5, Arid4a, Lmbrd1, Fam149b, Ecd, Atr, 1700065D16Rik, Rpl38, Stk40, A130010J15Rik, Rbm19, Nudcd1
